Relations of Homo sapiens RSPH6A in curated interaction databases, through Pathway Commons

RSPH6A interacts with ACTA1 (BioGRID) [PMID 33961781]; ACTN3 (BioGRID) [PMID 33961781]; ASPM (BioGRID) [PMID 33961781]; ATP2A1 (BioGRID) [PMID 33961781]; ATP2A3 (BioGRID) [PMID 33961781]; CKM (BioGRID) [PMID 33961781]; CRYAB (BioGRID) [PMID 33961781]; DES (BioGRID) [PMID 33961781]; EEF1A2 (BioGRID) [PMID 33961781]; HNF4A (BIND) [PMID 14988562]; LDB3 (BioGRID) [PMID 33961781]; LMO4 (IntAct/BioGRID) [PMID 32296183]; MYBPC1 (BioGRID) [PMID 33961781]; MYBPC2 (BioGRID) [PMID 33961781]; MYH1 (BioGRID) [PMID 33961781]; MYH13 (BioGRID) [PMID 33961781]; MYH2 (BioGRID) [PMID 33961781]; MYH4 (BioGRID) [PMID 33961781]; MYH7 (BioGRID) [PMID 33961781]; MYH8 (BioGRID) [PMID 33961781]; MYL11 (BioGRID) [PMID 33961781]; MYOM2 (BioGRID) [PMID 33961781]; NEB (BioGRID) [PMID 33961781]; OBSL1 (BioGRID) [PMID 33961781]; PYGM (BioGRID) [PMID 33961781].
RSPH6A interacts with RSPH1 (BioGRID) [PMID 33961781]; SMYD1 (IntAct/BioGRID) [PMID 32296183]; TCAF1 (BioGRID) [PMID 33961781]; TNNC2 (BioGRID) [PMID 33961781]; TNNT3 (BioGRID) [PMID 33961781]; TPM2 (BioGRID) [PMID 33961781]; TRIM11 (BioGRID) [PMID 33961781]; TTN (BioGRID) [PMID 33961781].
RSPH6A is in a complex with CFAP206 (IntAct) [PMID 14681455, 23993197, 25473808, 33852348, 34871179, 36355624 and 1 more]; CYB5D1 (IntAct) [PMID 14681455, 23993197, 25473808, 33852348, 34871179, 36355624 and 1 more]; DNAJB13 (IntAct) [PMID 14681455, 23993197, 25473808, 33852348, 34871179, 36355624 and 1 more]; DYDC1 (IntAct) [PMID 14681455, 23993197, 25473808, 33852348, 34871179, 36355624 and 1 more]; DYNLL2 (IntAct) [PMID 14681455, 23993197, 25473808, 33852348, 34871179, 36355624 and 1 more]; IQUB (IntAct) [PMID 14681455, 23993197, 25473808, 33852348, 34871179, 36355624 and 1 more]; NME5 (IntAct) [PMID 14681455, 23993197, 25473808, 33852348, 34871179, 36355624 and 1 more]; ROPN1L (IntAct) [PMID 14681455, 23993197, 25473808, 33852348, 34871179, 36355624 and 1 more]; RSPH1 (IntAct) [PMID 14681455, 23993197, 25473808, 33852348, 34871179, 36355624 and 1 more]; RSPH14 (IntAct) [PMID 14681455, 23993197, 25473808, 33852348, 34871179, 36355624 and 1 more]; RSPH3 (IntAct) [PMID 14681455, 23993197, 25473808, 33852348, 34871179, 36355624 and 1 more]; RSPH9 (IntAct) [PMID 14681455, 23993197, 25473808, 33852348, 34871179, 36355624 and 1 more].